Organism: Homo sapiens
Source: CellMarker 2.0
Tissue: Thyroid
Condition: Thyroid Cancer

Marker genes (1):
- CALCA (calcitonin related polypeptide alpha): experiment (PMID 34321197)

Cell type: Parafollicular cell, Thyroid, Thyroid Cancer
Cell Ontology: CL:0000570
Papers: Characterizing dedifferentiation of thyroid cancer by integrated analysis. Science advances 2021 (PMID 34321197)
